Compound: Bisphenol AF
Species: Homo sapiens
Database: DSigDB
Evidence: PubChem bioassay activity

Targets (5):
- AHR (aryl hydrocarbon receptor): Potency 6.859 uM; AhR Potency (uM) 9.6393 uM
- AR (androgen receptor): Potency 24.4332 uM; Potency 34.6697 uM; AR Potency (uM) 49.9756 uM; Potency 61.1306 uM
- CYP19A1 (cytochrome P450 family 19 subfamily A member 1): Potency 54.2058 uM
- ESR1 (estrogen receptor 1): Potency 0.1536 uM; Potency 0.1714 uM; Ratio Potency (uM) 0.3726 uM; Potency 0.4345 uM
- NFE2L2 (NFE2 like bZIP transcription factor 2): Potency 48.5577 uM
